Organism: Bos taurus
Source: Gene Ontology annotations
Aspect: biological process
Evidence codes: ISS sequence or structural similarity

Genes annotated directly (1):
- TPST2 (tyrosylprotein sulfotransferase 2): involved in, ISS

GO term: peptidyl-tyrosine sulfation
The sulfation of peptidyl-tyrosine residues to form peptidyl-O4'-sulfo-L-tyrosine.
Identifier: GO:0006478
Synonyms: peptidyl-tyrosine sulphation
Parent terms: is a protein sulfation
